protein-cysteine S-palmitoyltransferase activity
Danio rerio, Gene Ontology annotations

Catalysis of the transfer of a palmitoyl (systematic name, hexadecanoyl) group to a sulfur atom on the cysteine of a protein molecule, in the reaction hexadecanoyl-CoA + L-cysteinyl-[protein] = CoA + S-hexadecanoyl-L-cysteinyl-[protein].

Identifier: GO:0019706
Parent terms: is a palmitoyltransferase activity; is a protein-cysteine S-acyltransferase activity
Aspect: molecular function
Evidence codes: IBA biological aspect of ancestor; IC inferred by curator; IEA electronic annotation; ISS sequence or structural similarity

Genes annotated directly (4):
- zdhhc13 (zDHHC palmitoyltransferase 13): enables, IBA
- zdhhc24 (zDHHC palmitoyltransferase 24): enables, IEA; IBA
- zdhhc3a (zDHHC palmitoyltransferase 3a): enables, IC PMID:28167757; IEA; ISS; IBA
- zdhhc7 (zDHHC palmitoyltransferase 7): enables, IC PMID:28167757; IEA; ISS; IBA

Genes annotated directly: enables, IEA; ISS; IBA (13):
zdhhc18b, zdhhc12a, zdhhc9, zdhhc18a, zdhhc20a, zdhhc1, zdhhc17, zdhhc21, zdhhc23b, zdhhc6, zdhhc12b, zdhhc11, zdhhc2

Genes annotated directly: enables, IEA; ISS (5):
zdhhc16a, zdhhc5b, zdhhc5a, zdhhc16b, zdhhc8b

Genes annotated directly: enables, IEA (5):
zdhhc14 si:ch211-223a10.1 zdhhc20b zdhhc22 zdhhc23a
